Set: Proteins Involved in Thrombophilia
Species: Homo sapiens
Database: Enrichr library Elsevier Pathway Collection
Set type: genes taking part in a curated pathway
Resource: http://www.transgene.ru/disease-pathways/

Genes (41):
ACE, ADAMTS13, AGTR1, ANXA2, ANXA5, ASRGL1, C4BPA, CPB2, CRP, EDN1, F11, F12, F2, F3, F5, F7, F8, FGG, HRG, IL1B, IL6, ITGB3, MTHFR, PF4, PLAT,
PLG, PROC, PROS1, PROZ, PRTN3, SAA1, SERPINA10, SERPINC1, SERPIND1, SERPINE1, SST, TFPI, THBD, TNF, VEGFA, VWF
